Scleroderma
Homo sapiens, DisGeNET, curated associations

UMLS: C0011644
Class: Disease or Syndrome

Associated genes (4):
- LMNA (lamin A/C): score 0.41; CTD; 1 papers
- TNF (tumor necrosis factor): score 0.38; CTD; 1 papers
- CSF3 (colony stimulating factor 3): score 0.30; CTD; 1 papers
- XYLT2 (xylosyltransferase 2): score 0.30; GENOMICS_ENGLAND; 0 papers
